Cell type: Thyrotroph cell, Brain, Pituitary neuroendocrine tumor
Species: Homo sapiens
Database: CellMarker 2.0
Papers: Single-cell transcriptome and genome analyses of pituitary neuroendocrine tumors. Neuro-oncology 2021 (PMID 33908609)
Tissue: Brain
Condition: Pituitary neuroendocrine tumor

Marker genes (1):
- POU1F1 (POU class 1 homeobox 1): experiment (PMID 33908609)
